clathrin-dependent endocytosis
Nakaseomyces glabratus CBS 138, Gene Ontology annotations

An endocytosis process that begins when material is taken up into clathrin-coated pits, which then pinch off to form clathrin-coated endocytic vesicles.

Identifier: GO:0072583
Synonyms: clathrin coated pit-dependent endocytosis; clathrin-mediated endocytosis; CME
Parent terms: is a receptor-mediated endocytosis
Aspect: biological process
Evidence codes: IEA electronic annotation

Genes annotated directly: acts upstream of or within, IEA (6):
CAGL0F04389g, CAGL0F05885g, CAGL0F08063g, CAGL0I02156g, CAGL0I02750g, CAGL0I08833g
